# hyp7

Organism: Caenorhabditis elegans
Source: WormBase anatomy annotations

Postembryonic large hypodermal syncytium

Genes expressed here (1):
- lon-3 (Cuticle collagen lon-3): WBPaper00005272

Identifier: WBbt:0004634
Parent terms: is a hyp7 precursor cell
